Gene set: H3K4me3 GM12865 hg19
Species: Homo sapiens
Database: Enrichr library ENCODE Histone Modifications 2015
Set type: genes marked by a histone modification in a cell type, from ChIP-seq
Resource: http://genome.ucsc.edu/ENCODE/downloads.html

Genes (1450):
ABCA12, ABCD1, ABCG2, ABCG4, ABHD1, ABI3, ACBD6, ACBD7, ACIN1, ACP3, ACSF2, ACTA2, ACTL10, ACTRT3, ACVR2A, ACY3, ADAMTS6, ADAP2, ADCY6, ADGB, ADGRE5, ADI1, ADIPOR1, ADPRH, ALDH16A1,
ALDOC, ALG10B, ALG9, ALKBH7, ALS2, AMER1, AMOT, ANG, ANGPTL2, ANKH, ANKLE1, ANKRD13A, ANKRD18A, ANKRD24, ANXA4, AOX1, AP3B2, AP5B1, AP5S1, APBB1, APH1A, APOBEC3D, APOO, APP, ARB2BP,
ARHGAP11B, ARHGAP22, ARHGAP31, ARHGAP6, ARHGAP9, ARHGEF11, ARHGEF12, ARHGEF17, ARHGEF26, ARHGEF40, ARID1A, ARID2, ARID5B, ARL4D, ARL6, ARL6IP4, ARL6IP6, ARMC5, ARMC6, ARMCX5, ARPIN, ARPIN-AP3S2, ARRDC2, ARSD, ASB2,
ASXL1, ATAD2, ATOSA, ATP10D, ATP12A, ATP2B4, ATP8B3, AUTS2, AXDND1, AZIN1, B3GLCT, BAG2, BAIAP2, BAK1, BAMBI, BAZ1A, BCAP29, BCL10, BCL2, BCL2L12, BCL6, BCL7A, BCOR, BCR, BHLHE22,
BHLHE23, BIN1, BIVM, BLK, BMPR1A, BMS1, BOC, BRPF1, BRPF3, BST1, BZW2, C11ORF48, C11orf91, C12orf42, C16orf54, C17orf75, C19orf12, C1orf216, C1QL4, C1R, C1RL-AS1, C2orf15, C3orf80, C5orf24, CA13,
CA2, CA5B, CACNB3, CACNB4, CAMK2D, CAND2, CAPN1, CARD8-AS1, CARMIL3, CASC15, CASP6, CASP9, CASTOR3P, CBLN3, CBX1, CBX3, CBX3P2, CBY1, CCDC126, CCDC171, CCDC180, CCDC186, CCDC22, CCDC28B, CCDC38,
CCDC77, CCDC85B, CCL5, CCND3, CCNI, CCNL1, CCNO, CCNT1, CCRL2, CCT6A, CD200, CD83, CDC14B, CDC20B, CDC25A, CDC42EP3, CDCA2, CDIPT, CDK11A, CDK11B, CDK13, CDK2AP1, CDYL2, CECR7, CENPM,
CENPN, CENPT, CENPV, CEP250, CEP44, CEP68, CEP97, CEPT1, CERCAM, CFAP20DC, CFAP53, CFAP77, CFAP92, CGREF1, CHCHD6, CHMP4A, CHMP6, CHORDC1, CIDECP1, CIMIP5, CLASP2, CLDN1, CLDN23, CLEC17A, CLN5,
CLPTM1, CLSTN3, CLUHP3, CMPK2, CMTM7, CNN2, CNNM2, CNOT2, CNOT9, CNR2, COG5, COL25A1, COL4A3, COL4A4, COL6A4P1, COLGALT2, COPA, COPB1, COPS8, COQ10A, COQ2, COQ6, CORO1A, CORO7, CORO7-PAM16,
COX15, COXFA4L3, CPEB2, CPOX, CRAMP1, CRIP3, CRTC1, CRY2, CRYBG1, CSF1, CT62, CTC1, CTDSPL2, CTNNAL1, CTNS, CTPS1, CTSA, CTSF, CUL1, CXCL2, CXorf58, CYFIP1, CYP1B1, CYP39A1, CYP46A1,
CYRIB, DAP3, DBF4, DBIL5P, DBR1, DCAF6, DCC, DCLRE1A, DCPS, DCUN1D4, DDO, DDX1, DDX21, DDX31, DDX3X, DDX5, DDX56, DEF8, DEGS1, DENND2D, DERA, DEXI, DGKG, DGKH, DHDH,
DHRS4, DHRS4L1, DHX57, DHX58, DIPK2A, DIXDC1, DLAT, DLX2, DLX6, DNAAF2, DNAH10, DNAH3, DNAH7, DNAJA2, DNAJB12, DNAJB6, DNAJC1, DNAJC22, DNPH1, DOCK8, DPP3, DPY19L1, DPY19L2, DPY19L2P2, DRAM1,
DRC8, DSG2, DSTYK, DTNA, DTX3L, DUOXA2, DUSP15, DUSP19, DUSP28, DYNC2I2, DYNLT2B, DYNLT4, ECHS1, EED, EEF1AKMT3, EFHD1, EFNA4, EGLN3, EHD3, EHD4, EIF2B5, EIF3F, EIF3L, EIF4G3, EIF5A,
ELOVL3, ELOVL5, ENDOG, ENKUR, ENO1, ENOSF1, EOGT, EOMES, EPB41L4A-AS1, EPB41L4A-DT, EPC2, EPM2A, EREG, ERMAP, EXO1, EXOC8, F11R, F2RL1, F2RL3, FABP5P3, FAH, FAHD2A, FAM111B, FAM117B, FAM120C,
FAM185A, FAM219B, FAM222A, FAM86B1, FAM86DP, FAM89B, FAS, FAS-AS1, FASTKD2, FASTKD5, FBXL15, FBXL19, FBXO16, FBXO36, FBXO40, FBXO6, FBXW11, FCRLA, FDXACB1, FGF13, FIBCD1, FIRRM, FJX1, FLJ35024, FMO4,
FNDC11, FNTB, FOSB, FOXG1, FRAT1, FRAT2, FRMD3, FRMPD1, FSTL5, FTH1, FTL, FTSJ3, FUT2BP, FUZ, FXN, FYTTD1, FZD5, FZD7, GAB1, GABARAPL1, GADL1, GALNT3, GALNT4, GALNT6, GARIN5A,
GAS2, GAS2L3, GATAD1, GBE1, GBGT1, GDPD5, GGH, GJA3, GLCCI1, GLIDR, GLIPR1L1, GLMP, GLUL, GNG5, GOLIM4, GOLPH3, GPAT3, GPC2, GPER1, GPHN, GPI, GPM6A, GPN1, GPN2, GPN3,
GPR137, GPR137C, GPR150, GPR160, GPR161, GPR37, GPR63, GRAMD1C, GRHL3, GSDMD, GSTM4, GSTP1, GTF2A1, GTF2I, GTF3C4, H1-10, H1-10-AS1, H2AC14, H2AC20, H2BC12, H2BC15, H2BC21, H2BC26, H2BC6, H2BC7,
H3C13, H3C7, HAR1B, HAUS7, HCST, HDGF, HDHD3, HEATR6, HECTD4, HEXIM1, HEXIM2, HIBCH, HIF1A-AS2, HMGA2, HNRNPF, HOTTIP, HOXA5, HOXB4, HPDL, HSD17B7, HSD17B7P2, HSD52, HSPA1L, HTRA2, HTT,
HTT-AS, HYCC1, ICA1, ICAM1, ICAM4, ID3, IER5, IFT70A, IGBP1, IGF2BP2, IGF2BP3, IGFBP3, IGLL5, IL12RB1, IL17D, IL17RB, IL17RC, ILDR2, IMMT, INCA1, ING1, INO80D, IRAG2, IRAK3, IRF1,
ISOC1, ISY1, ISY1-RAB43, ITGA5, ITGAV, ITGB5, ITM2B, ITPRIPL2, ITSN1, IVD, JADE1, JADE2, JAK2, JAK3, JHY, JOSD1, JTB, KANK3, KAT2B, KAT6B, KATNAL2, KCNAB2, KCND2, KCNIP2, KCNK15,
KCNK6, KCNN3, KCTD10, KCTD11, KCTD20, KCTD8, KDM4C, KDM5B, KDM8, KIAA0040, KIAA0319, KIAA1586, KIF14, KIFC2, KIRREL2, KLC2, KLF3-AS1, KLF7, KLHL23, KLHL29, KPNA3, KRABD3, KREMEN2, KRT18, LAG3,
LAMTOR5, LAPTM4A, LAPTM4B, LEMD2, LENG8, LGALS9C, LGALSL, LGR4, LHX4, LIF, LINC-PINT, LINC00115, LINC00235, LINC00240, LINC00954, LINC01138, LINC02909, LITAF, LITATS1, LMBRD1, LMNB1, LNP1, LNPEP, LOC100128338, LOC100128640,
LOC100129387, LOC100129518, LOC100129726, LOC100129845, LOC100130581, LOC100130950, LOC100131193, LOC100131347, LOC100131434, LOC100132077, LOC100132352, LOC100132891, LOC100133315, LOC100133957, LOC100134713, LOC100271722, LOC100286938, LOC100287944, LOC100288069, LOC100288846, LOC100302401, LOC100302640, LOC100302650, LOC100498859, LOC100499484,
LOC100505483, LOC100505715, LOC100505854, LOC100506033, LOC100506343, LOC100506428, LOC100506451, LOC100506649, LOC100506686, LOC100506757, LOC100506874, LOC100507173, LOC100507421, LOC100507462, LOC100507557, LOC100507567, LOC100630918, LOC144481, LOC147804, LOC148709, LOC153684, LOC158572, LOC202181, LOC283089, LOC283194,
LOC283922, LOC284215, LOC284385, LOC284798, LOC285548, LOC286190, LOC338651, LOC338799, LOC340037, LOC340544, LOC344967, LOC387647, LOC388553, LOC389765, LOC401052, LOC402160, LOC439949, LOC439994, LOC440600, LOC440700, LOC442421, LOC595101, LOC63930, LOC641298, LOC641518,
LOC642846, LOC643037, LOC646851, LOC648809, LOC728392, LOC729178, LOC729234, LRBA, LRFN3, LRFN4, LRGUK, LRP10, LRP4, LRRC14B, LRRC34, LRRC37A3, LRRC4, LRRC42, LRRC49, LRRCC1, LTBP1, LTBP2, LYPD5, LYSMD2, LZIC,
MACROD1, MADD, MAGI3, MAML3, MANEAL, MANSC1, MAP3K6, MAP3K7CL, MAP3K9, MAPK8IP1, MAPKAPK5-AS1, MARVELD1, MAST2, MAST4, MASTL, MATCAP2, MATR3, MB21D2, MBD3, MBLAC1, MBNL1-AS1, MBNL3, MCIDAS, MDGA1, MDH1B,
MDK, MEIS1, MESP1, MESP2, METTL27, METTL2A, METTL2B, MEX3B, MFGE8, MFSD1, MGC2752, MIGA2, MIIP, MIR1204, MIR1469, MIR1470, MIR152, MIR17HG, MIR191, MIR193B, MIR212, MIR3124, MIR3143, MIR3184, MIR3190,
MIR3197, MIR330, MIR3613, MIR3678, MIR3679, MIR3714, MIR3928, MIR3936HG, MIR3939, MIR423, MIR425, MIR4426, MIR4442, MIR4453, MIR4469, MIR4505, MIR4523, MIR4638, MIR4710, MIR4754, MIR4781, MIR574, MIR638, MIR760, MIR9-2,
MIR92B, MIR933, MIS12, MIXL1, MKS1, MLF2, MLLT6, MLST8, MOB4, MOGS, MPC2, MPHOSPH8, MPPE1, MPZL3, MRC2, MRI1, MRPL38, MRPL45, MRPL45P2, MRPL54, MRPL57, MRPS28, MSANTD2, MT1F, MT1X,
MTARC2, MTFP1, MTMR9, MTMR9LP, MUTYH, MYBPC2, MYCBP2, MYD88, MYO1D, MYO1E, MYO5C, MYRF, MYRIP, MZT2A, N4BP2, NAALAD2, NAB1, NADK, NAGLU, NAGPA, NAPSA, NAV1, NCAPD2, NCOA7, NCR3LG1,
NDUFA11, NDUFAF3, NDUFS7, NEK6, NEXMIF, NFE2L2, NFU1, NHEJ1, NHLRC4, NICN1, NICOL1, NIN, NIPA1, NIPAL1, NIPSNAP1, NIPSNAP3B, NKG7, NKX2-3, NLRC3, NME5, NMRAL1, NNT, NOD2, NOL8, NONO,
NOP53, NPC1, NPHP1, NPHP3-AS1, NPL, NPRL2, NQO1, NSD1, NSUN7, NT5C1A, NUBP1, NUDT11, NUDT15, NUDT5, NUP160, NUP58, OAF, OASL, OCRL, ONECUT1, OPRL1, OR2L13, ORC4, ORC6, OTUD1,
OTULINL, OXSR1, P2RY2, P3H4, P4HTM, PAH, PAICS, PAIP1, PAK6-AS1, PALS2, PAM, PAN3, PARP14, PARP9, PASK, PAWR, PAX5, PBK, PCBD2, PCDHB9, PCDHGA1, PCDHGA10, PCDHGB1, PCDHGB2, PCDHGB3,
PCDHGB4, PCDHGB5, PCDHGB7, PCED1B, PCGF1, PCNX2, PCOTH, PCP4L1, PCSK4, PCYOX1, PDE4DIP, PDE6D, PDE8A, PDGFA, PDIK1L, PDK2, PDX1, PEF1, PELO, PEPD, PES1, PEX13, PFDN5, PGBD2, PGM1,
PGM5, PHETA2, PHF8, PHKA2, PHLDA3, PHLPP1, PHRF1, PICK1, PIGB, PIGG, PIGS, PIGU, PIK3CD, PIP4K2B, PISD, PITPNC1, PJVK, PLAA, PLCXD2, PLEKHA2, PLEKHA3, PLEKHB2, PLEKHG2, PLEKHJ1, PLOD2,
PLOD3, PLPP5, PLS1, PLS3, PLSCR3, PMS2P1, PMS2P5, PNKP, PNMT, PNPLA4, POC1A, POGLUT2, POLI, POLR2A, POLR2J, POLR2J3, POM121C, POU2AF3, POU3F2, PPFIA3, PPIC, PPIL6, PPM1E, PPM1N, PPP1R12A,
PPP1R3C, PPP1R3G, PPP1R9B, PPP2R3C, PPP3R1, PPP6R1, PRDM10, PRKCE, PROCA1, PROS1, PROSER2, PROX1, PRPF31, PRRG4, PRTFDC1, PSCA, PSMB2, PSMB8, PSTPIP1, PTBP2, PTGR3, PTMA, PTP4A1, PTPA, PTPMT1,
PTPN14, PTPRCAP, PTPRJ, PYCARD, PYGL, PYGO1, QKI, QRICH1, RAB42, RAB9A, RABL2B, RAD21L1, RAD23B, RAD51AP2, RAET1K, RALA, RALY, RAPGEF1, RASA1, RASA4CP, RASGEF1B, RASGRP2, RASSF6, RBKS, RBL1,
RBM47, RBP1, RCBTB2, RCC1L, RCOR2, RDH10, REEP6, RENBP, RFC4, RFXANK, RGS17, RHCG, RHOB, RHOC, RHPN1-AS1, RIIAD1, RINL, RIOK3, RLN2, RNASE4, RNF103-CHMP3, RNF125, RNF146, RNF185, RNF38,
RNU6ATAC, RO60, ROGDI, RPL19, RPL23AP53, RPL23AP82, RPL32P3, RPN2, RPP38-DT, RPP40, RPRD2, RPS10, RPS10-NUDT3, RPS19, RPS2, RPS6KA5, RRAD, RRP7A, RRP7BP, RSPH3, RTL8A, RTN1, RUBCNL, RUFY4, RUSC1-AS1,
RYBP, S100A13, S100A6, SAC3D1, SAMD15, SAMD9L, SARM1, SCCPDH, SCN8A, SCNN1B, SCNN1G, SCYL3, SDHAP1, SEC22C, SELENON, SEMA3A, SEPTIN2, SEPTIN7P9, SERF2-C15ORF63, SETD4, SETD7, SETD9, SF3B4, SFT2D3, SGK3,
SGPL1, SGSM1, SH2B1, SH2D5, SH3BGRL3, SHFL, SHOX2, SHROOM1, SIMC1, SIT1, SIX1, SIX3, SIX4, SLAIN1, SLC15A3, SLC16A9, SLC18B1, SLC1A4, SLC22A4, SLC25A14, SLC33A2, SLC35A1, SLC35E2B, SLC35F2, SLC39A10,
SLC41A1, SLC43A1, SLC45A3, SLC4A1AP, SLC4A8, SLC52A1, SLC6A6, SLC71A1, SLC71A2, SLC71A3P, SLC9A5, SLC9A8, SLF2, SLFN12, SLFN12L, SLFN5, SLIRP-OT1, SMAD6, SMARCB1, SMC2, SMG7-AS1, SMIM13, SMIM14, SMPDL3B, SMURF2,
SNAP23, SNHG4, SNORA14B, SNORA16A, SNORA24, SNORA26, SNORA3A, SNORA48, SNORA50C, SNORA61, SNORA63, SNORA64, SNORA71E, SNORD101, SNORD12, SNORD12C, SNORD16, SNORD17, SNORD18A, SNORD1B, SNORD25, SNORD27, SNORD28, SNORD35B, SNORD38A,
SNORD43, SNORD44, SNORD46, SNORD4A, SNORD54, SNORD58A, SNORD60, SNORD61, SNORD68, SNORD74, SNORD75, SNORD76, SNORD78, SNORD80, SNORD88C, SNRNP70, SNRPC, SNRPD3, SNRPG, SNTB1, SNU13, SOWAHB, SOX12, SOX2, SP1,
SP3, SPACA5, SPART-AS1, SPATC1, SPCS1, SPDYA, SPEN-AS1, SPICE1, SPIN2B, SPN, SPRED1, SPTSSB, SRGAP3, SS18L1, SSB, SSPN, SSR4, ST13, ST20-AS1, ST3GAL1, ST6GAL1, ST7L, ST8SIA5, STAP1, STAT5A,
STEAP1B, STK3, STK38L, STPG2, STT3B, STX10, STX3, STX7, STYK1, SUGP2, SUGT1, SUPT3H, SUPT7L, SUSD6, SYNE1, SYNJ2BP, SYNJ2BP-COX16, SYNPO2, SYPL1, TAF4, TAF6, TAL2, TBC1D1, TBC1D19, TBCD,
TBCK, TBXT, TCAF2, TCEAL1, TCF12, TCN2, TCP11L1, TCTN1, TEKT2, TERF1, TFAP2E, TGFA, TGFB3, TGOLN2, THAP1, THAP10, THAP11, THAP3, THAP8, THEM4, TIGD7, TIMM17B, TIMM50, TIMM8A, TLR1,
TM2D1, TMEM109, TMEM123, TMEM129, TMEM131, TMEM164, TMEM168, TMEM17, TMEM25, TMEM273, TMEM53, TMEM63A, TMEM86A, TMEM91, TMTC2, TMUB1, TNFRSF10B, TNFRSF10D, TNFRSF14, TNFRSF19, TNFSF13, TNRC6B, TOB1, TOE1, TOM1L2,
TOR1AIP1, TP53BP1, TP53INP2, TRAF3IP2-AS1, TRAF5, TRAM1, TRAPPC14, TRAPPC6B, TREX1, TRIB1, TRIB3, TRIM22, TRIM46, TRIM65, TRIM7, TRMO, TRMU, TRNP1, TRPC4AP, TRPS1, TSGA10, TSHZ2, TSPAN11, TTC23L, TTLL11,
TTLL13, TTLL9, TUBA8, TVP23B, TWIST1, TXLNB, TYMSOS, TYW1, TYW1B, TYW5, U2AF2, UBAC2, UBE2A, UBE2B, UBE2E1, UBE2Q2, UBE2Q2P1, UBE2Q2P2, UBE2S, UBE2V2, UBE3B, UBN1, UBN2, UBOX5, UBTD1,
UBTF, UBXN1, UBXN11, UBXN6, UGT8, ULBP2, ULK1, UMODL1, UNC45A, UQCC3, USP25, USP34, VCAN, VDAC1, VLDLR, VMA22, VPS45, VSNL1, WARS2, WASH2P, WASHC2A, WASHC2EP, WBP1, WDFY4, WDR11,
WDR37, WDR74, WDR83OS, WHAMM, WNK1, WNT5A, WWTR1-AS1, XK, XPNPEP3, YJU2, YME1L1, YTHDF2, YWHAB, YWHAG, YWHAH-AS1, YY1AP1, ZBBX, ZBED8, ZBTB1, ZBTB37, ZBTB44, ZBTB6, ZBTB7A, ZBTB7B, ZC3H4,
ZCCHC7, ZCWPW1, ZDHHC14, ZDHHC21, ZFAND1, ZFAND3, ZFP69, ZHX1-C8orf76, ZIK1, ZKSCAN7, ZMYM1, ZMYM4, ZMYM6, ZMYND10, ZMYND11, ZMYND12, ZNF140, ZNF165, ZNF2, ZNF200, ZNF234, ZNF260, ZNF282, ZNF286A, ZNF286B,
ZNF334, ZNF335, ZNF33B, ZNF347, ZNF382, ZNF391, ZNF41, ZNF428, ZNF442, ZNF443, ZNF446, ZNF473CR, ZNF510, ZNF518A, ZNF518B, ZNF570, ZNF571, ZNF587, ZNF613, ZNF620, ZNF628, ZNF629, ZNF630, ZNF641, ZNF655,
ZNF658, ZNF688, ZNF69, ZNF697, ZNF706, ZNF717, ZNF721, ZNF747, ZNF75A, ZNF76, ZNF761, ZNF771, ZNF777, ZNF780B, ZNF787, ZNF792, ZNF83, ZNF843, ZNF850, ZNF876P, ZNHIT1, ZNRF2P1, ZP3, ZXDA, ZYG11A
